# 19951989-Table2

Organism: Homo sapiens
Source: Harmonizome dataset GeneSigDB Published Gene Signatures
Set type: PubMedID
Association: gene-PubMedID associations by PubMedID of publication reporting gene signature
Measurement: association by data aggregation

Genes (28):
ACOT13, ASCC3, BABAM1, BABAM2, BAIAP2, C19orf12, CREB1, DNAJB14, DYRK2, FAM110A, GTPBP10, HACD3, MRE11, MYADM, PCNX2, QNG1, REST, ROGDI, RSF1, SERPINI2, SLC1A5, TEX30, TMEM41A, TRIO, USP48,
WASHC3, YY1, ZSCAN2

Study: PMID:19951989
Link: http://genesigdb.org/genesigdb/signaturedetail.jsp?signatureId=19951989-Table2
